PMC10363146-41598 2023 38681 MOESM1 ESM.pdf-396-ZNF563 ZNF563
Homo sapiens, Enrichr library Rummagene transcription factors

Study: PMC10363146
Set type: gene sets mined from supplementary tables of open-access papers
Resource: https://rummagene.com/

Genes (23):
SLC25A40, YME1L1, S100B, APPBP2, RBSN, AGBL1, PHTF1, SNW1, NTAN1, FMNL2, GPATCH2L, NR2C2, GPI, ULK4, DRC5, NPFFR2, RAB9A, RSRC2, RAB9B, EIF2S2, STAC, NCOA7, IFNB1
